GO term: G protein-coupled receptor internalization
Species: Canis lupus familiaris
Database: Gene Ontology annotations
Description: The process that results in the uptake of a G protein-coupled receptor into an endocytic vesicle.
Identifier: GO:0002031
Synonyms: G-protein coupled receptor internalization
Parent terms: is a receptor internalization; part of desensitization of G protein-coupled receptor signaling pathway
Aspect: biological process
Evidence codes: IBA biological aspect of ancestor; IEA electronic annotation

Genes annotated directly (5):
- ARR3 (arrestin 3): involved in, IBA; IEA
- ARRB1 (arrestin beta 1): involved in, IEA
- ARRB2 (arrestin beta 2): involved in, IBA; IEA
- DRD3 (dopamine receptor D3): involved in, IEA
- SAG (S-antigen visual arrestin): involved in, IEA; IBA
